Organism: Danio rerio
Source: Gene Ontology annotations
Aspect: molecular function
Evidence codes: IBA biological aspect of ancestor; IDA direct assay; IEA electronic annotation; ISS sequence or structural similarity

Genes annotated directly (7):
- ago2 (argonaute RISC catalytic component 2): enables, IEA
- dcps (decapping enzyme, scavenger): enables, IBA; IEA
- eif4e1b (eukaryotic translation initiation factor 4E family member 1B): enables, IBA
- eif4e3 (eukaryotic translation initiation factor 4E family member 3): enables, IBA
- eif4ea (eukaryotic translation initiation factor 4ea): enables, IDA PMID:14701818; IBA
- ncbp2 (nuclear cap binding protein subunit 2): enables, ISS; IBA
- ncbp3 (nuclear cap binding subunit 3): enables, IEA; ISS

Shown not to apply (1):
- eif4e1b : enables, IDA PMID:14701818

GO term: RNA 7-methylguanosine cap binding
Binding to a 7-methylguanosine group added cotranscriptionally to the 5' end of RNA molecules transcribed by polymerase II.
Identifier: GO:0000340
Synonyms: RNA m7G cap binding
Parent terms: is a RNA cap binding
